Set: Lovastatin
Species: Homo sapiens
Database: Harmonizome dataset CTD Gene-Chemical Interactions
Description: A fatty acid ester that is mevastatin carrying an additional methyl group on the carbobicyclic skeleton. It is used in as a antilipemic drug and has been found in fungal species such as Aspergillus terreus and Pleurotus ostreatus (oyster mushroom). (Chemical Entities of Biological Interest Ontology, CHEBI_40303)
Link: http://ctdbase.org/detail.go?type=chem&acc=D008148
Set type: chemical
Association: gene-chemical associations by manual literature curation
Measurement: association by literature curation

Genes (82):
- ABCB1 (ATP binding cassette subfamily B member 1)
- ABCB11 (ATP binding cassette subfamily B member 11)
- ABCC2 (ATP binding cassette subfamily C member 2)
- ACTA2 (actin alpha 2, smooth muscle)
- AKT1 (AKT serine/threonine kinase 1)
- APOA1 (apolipoprotein A1)
- APOB (apolipoprotein B)
- APP (amyloid beta precursor protein)
- BAX (BCL2 associated X, apoptosis regulator)
- BCAR1 (BCAR1 scaffold protein, Cas family member)
- BCL2 (BCL2 apoptosis regulator)
- BCL2L1 (BCL2 like 1)
- BCL2L11 (BCL2 like 11)
- BIRC5 (baculoviral IAP repeat containing 5)
- CASP2 (caspase 2)
- CASP3 (caspase 3)
- CASP6 (caspase 6)
- CASP8 (caspase 8)
- CASP9 (caspase 9)
- CCND1 (cyclin D1)
- CCND3 (cyclin D3)
- CD44 (CD44 molecule (IN blood group))
- CDC42 (cell division cycle 42)
- CDK2 (cyclin dependent kinase 2)
- CDK5 (cyclin dependent kinase 5)
- CDKN1A (cyclin dependent kinase inhibitor 1A)
- CDKN1B (cyclin dependent kinase inhibitor 1B)
- CENPF (centromere protein F)
- CHEK1 (checkpoint kinase 1)
- CTNNB1 (catenin beta 1)
- CYP1A1 (cytochrome P450 family 1 subfamily A member 1)
- CYP2C8 (cytochrome P450 family 2 subfamily C member 8)
- EGF (epidermal growth factor)
- EGFR (epidermal growth factor receptor)
- FBXO32 (F-box protein 32)
- FDFT1 (farnesyl-diphosphate farnesyltransferase 1)
- FLOT1 (flotillin 1)
- FOS (Fos proto-oncogene, AP-1 transcription factor subunit)
- FOSB (FosB proto-oncogene, AP-1 transcription factor subunit)
- GAP43 (growth associated protein 43)
- GSK3B (glycogen synthase kinase 3 beta)
- H2AX (H2A.X variant histone)
- HMGCR (3-hydroxy-3-methylglutaryl-CoA reductase)
- HMOX1 (heme oxygenase 1)
- HRAS (HRas proto-oncogene, GTPase)
- IGF1 (insulin like growth factor 1)
- IGF1R (insulin like growth factor 1 receptor)
- INS (insulin)
- INSR (insulin receptor)
- JUN (Jun proto-oncogene, AP-1 transcription factor subunit)
- KCNH2 (potassium voltage-gated channel subfamily H member 2)
- KRAS (KRas proto-oncogene, GTPase)
- LDLR (low density lipoprotein receptor)
- LEF1 (lymphoid enhancer binding factor 1)
- LMNB1 (lamin B1)
- LPA (lipoprotein(a))
- MAPK1 (mitogen-activated protein kinase 1)
- MAPK3 (mitogen-activated protein kinase 3)
- MMP2 (matrix metallopeptidase 2)
- MMP9 (matrix metallopeptidase 9)
- NR1I2 (nuclear receptor subfamily 1 group I member 2)
- NRAS (NRAS proto-oncogene, GTPase)
- PLAT (plasminogen activator, tissue type)
- PON3 (paraoxonase 3)
- PPARG (peroxisome proliferator activated receptor gamma)
- PRKCD (protein kinase C delta)
- PTEN (phosphatase and tensin homolog)
- PTGS2 (prostaglandin-endoperoxide synthase 2)
- RAC1 (Rac family small GTPase 1)
- RAF1 (Raf-1 proto-oncogene, serine/threonine kinase)
- RAP1A (RAP1A, member of RAS oncogene family)
- RB1 (RB transcriptional corepressor 1)
- RHOA (ras homolog family member A)
- RHOB (ras homolog family member B)
- SCARB1 (scavenger receptor class B member 1)
- SLCO1B1 (solute carrier organic anion transporter family member 1B1)
- SREBF2 (sterol regulatory element binding transcription factor 2)
- TG (thyroglobulin)
- TGFB1 (transforming growth factor beta 1)
- TH (tyrosine hydroxylase)
- TNFSF10 (TNF superfamily member 10)
- TP53 (tumor protein p53)
